microRNA set: negative regulation of neuron migration (GO:2001223)
Species: Rattus norvegicus
Database: miEAA, GO Annotations indirect mature

microRNAs (4):
- rno-miR-124-3p
- rno-miR-17-5p
- rno-miR-29b-3p
- rno-miR-98-5p
